Organism: Homo sapiens
Source: Enrichr library UK Biobank GWAS v1
Set type: genes mapped to variants associated with a trait
Resource: https://www.ukbiobank.ac.uk/tag/gwas/

Genes (11):
- ARL3 (ARF like GTPase 3)
- ATXN2 (ataxin 2)
- CACNB2 (calcium voltage-gated channel auxiliary subunit beta 2)
- CDH18 (cadherin 18)
- CPPED1 (calcineurin like phosphoesterase domain containing 1)
- FGF5 (fibroblast growth factor 5)
- NOS3 (nitric oxide synthase 3)
- OR5P2 (olfactory receptor family 5 subfamily P member 2)
- RGL3 (ral guanine nucleotide dissociation stimulator like 3)
- RPH3A (rabphilin 3A)
- ZNF831 (zinc finger protein 831)

Set: Age high blood pressure diagnosed 2966 raw
